# Arteriolosclerosis

Organism: Homo sapiens
Source: Harmonizome dataset DisGeNET Gene-Disease Associations
Set type: disease
Association: gene-disease associations curated from genetic association studies
Measurement: genetic association by data aggregation from genome-wide association and other genetic association studies

Genes (13):
- GFAP (glial fibrillary acidic protein)
- MAP2 (microtubule associated protein 2)
- APOE (apolipoprotein E)
- LPA (lipoprotein(a))
- MPV17 (mitochondrial inner membrane protein MPV17)
- TREX1 (three prime repair exonuclease 1)
- AIF1 (allograft inflammatory factor 1)
- ACTB (actin beta)
- JAZF1 (JAZF zinc finger 1)
- SYP (synaptophysin)
- TSHZ1 (teashirt zinc finger homeobox 1)
- ABCC9 (ATP binding cassette subfamily C member 9)
- TARDBP (TAR DNA binding protein)

Link: https://www.disgenet.org/browser/0/1/0/C0878486
